microRNA set: positive regulation of monocyte chemotactic protein-1 production (GO:0071639)
Species: Homo sapiens
Database: miEAA, GO Annotations mature

microRNAs (1):
- hsa-miR-92a-3p
